GO term: alpha-beta T cell receptor complex
Species: Sus scrofa
Database: Gene Ontology annotations
Description: A T cell receptor complex in which the TCR heterodimer comprises alpha and beta chains, associated with the CD3 complex; recognizes a complex consisting of an antigen-derived peptide bound to a class I or class II MHC protein.
Identifier: GO:0042105
Synonyms: alpha-beta T lymphocyte receptor complex; alpha-beta T-cell receptor complex; alpha-beta T-lymphocyte receptor complex; alpha-beta TCR complex
Parent terms: is a T cell receptor complex
Aspect: cellular component
Evidence codes: IBA biological aspect of ancestor; IEA electronic annotation

Genes annotated directly (3):
- A0A287BQ31: part of, IBA
- PTPN6 (protein tyrosine phosphatase non-receptor type 6): part of, IEA
- TRBV19: part of, IEA

Genes annotated directly: part of, IBA; IEA (4):
CD247, CD3D, CD3E, CD3G
